Gene list: MP:0009808 decreased oligodendrocyte number
Species: Mus musculus
Database: Enrichr library MGI Mammalian Phenotype 2017
Set type: genes associated with a phenotype

Genes (12):
- Klk6 (kallikrein related-peptidase 6)
- Ptprc (protein tyrosine phosphatase receptor type C)
- Nos2 (nitric oxide synthase 2, inducible)
- Olig1 (oligodendrocyte transcription factor 1)
- Galc (galactosylceramidase)
- Prkab1 (protein kinase, AMP-activated, beta 1 non-catalytic subunit)
- Sox10 (SRY (sex determining region Y)-box 10)
- Tert (telomerase reverse transcriptase)
- Mmp12 (matrix metallopeptidase 12)
- Zfp24 (zinc finger protein 24)
- Mmp9 (matrix metallopeptidase 9)
- Htt (huntingtin)
